Organism: Mus musculus
Source: ChIP-Atlas target genes
Method: ChIP-seq peaks within 1 kb of the transcription start site, averaged over public experiments; at most 1,000 genes are listed

Genes ranked by mean peak score (1000):
Sgo1, Vps33a, Atxn3, Mcoln1, Washc2, Lztfl1, Nup188, Dolk, Bax, Slc35a5, Atg3, Lamp1, Zbtb40, Ubxn1, Rpusd4, Sir2l1, Rmc1, Atp6v0b, Rad9a, Cdk4, Aldh3a2, Gba1, Mtdh, Nagpa, Mthfr,
Kdm4c, Clcn6, Stmn1, Marchf8, Eif4g1, Slc36a1, Ap5z1, Washc5, Nsmce2, Mfsd1, Dpp7, Tpp1, Eftud2, Dnaaf19, Akap11, Mapre1, Dhx35, Armc9, Atp6v1h, Neurl2, Ctsa, Dvl2, Med28, Ankrd12, Vps11,
Morc2a, Osgep, Apex1, Scamp3, Wdr19, Spns1, Arhgap12, Ccnyl1, Prkcsh, Odad3, Nrdc, Ap2m1, Anxa6, Rcbtb1, Crebrf, Ilf3, Mien1, C87436, Ip6k1, Sae1, Alkbh7, Clcn7, Gtf2f1, Espl1, Tef,
Med13, Sppl3, Hps1, Kdm6a, Mtch1, Zfp207, Vps50, Thrap3, Dnajc13, Atp6v1c1, Stx6, Slc61a1, Ndel1, Commd9, Adissp, Pycr2, Gid4, Ube2q1, Cep162, Atp6v0d1, Tasp1, Tdg, Ubn1, Glyr1, Tcn2,
Dyrk1a, Gnpda1, Xrra1, Spcs2, Tnpo2, Tomt, Lamtor1, Commd4, Pip4p1, Trpm7, Sub1, Amdhd2, Prpf3, Slc33a1, Ube2b, Naglu, Ttll11, Spryd4, Slmap, Otud3, Trappc8, Serf2, Slc38a7, Commd8, Bloc1s1,
Eaf2, Retreg2, Cnppd1, Hmox1, Adam10, Epg5, Tnrc6c, Sumf1, G6pc3, Cuta, Tbc1d13, Cfdp1, Ubap2l, Ltap1, Anln, Matcap2, Rragc, Arl2, Spring1, Rnft2, Rab3il1, Btbd8, Ppp2r5c, Mccc2, Immt,
Pepd, Lnpk, Slc26a2, Mydgf, Hnrnpm, Prrc2c, Rcan1, Phc3, Depdc1b, Hnrnph2, Gla, Rbm15b, Aff4, Rpl23, Pias4, Hexa, Synrg, Sec23ip, Igf2r, Usp31, Zfp292, Ttc21a, Gorasp1, Faf1, Abhd17b,
1110059E24Rik, Trmo, Rmnd1, Dcph1, Pcx, Wwp2, Osbpl8, Wbp2, Shmt1, Urod, Hectd3, Tex10, Orc4, Mbd5, Uvrag, Gcat, Nudt9, Snrpa, BC024978, Gns, Ddt, Zmym6, Rabep1, Wdr81, Tmem126b,
Slc25a32, Dcaf13, Sc5d, Eif4e, Prpf39, Depdc1a, Togaram1, Klhl28, Bsg, Rbm19, Gatb, Pkn2, Fbxo33, Nfatc3, Tmem19, Trappc6a, Nptn, Bloc1s3, Parp6, Smndc1, Dctn4, Rusc1, Ccdc22, Ptprs, Vps26a,
Metap1d, Zc3h11a, Zbed6, Cacul1, Pdcd6ip, Msantd4, Eef2, Rad50, Orai2, Natd1, Cetn3, Gaa, Taf6l, Aars1, Pip5k1a, Mief2, Pip4k2c, Ube4b, Gabarap, Ubtd1, Mms19, Gmfb, Lonp1, Catsperd, Dnajc8,
Atp5if1, Smyd4, Rpa1, Hdac5, Galt, Myl12a, Chaf1a, Scaper, Rida, Pop1, Agtrap, Trmt10a, Mttp, 6430548M08Rik, Tnfaip3, Rps28, Ndufa7, Ythdf1, Fbxo10, Tmem181a, Vac14, Eif5a2, Phf20l1, Dnajb9, Pcm1,
Qtrt1, Mff, Flii, Camk2d, Chchd3, Vps8, Ogfod2, Irf9, Cln3, Wdr62, Shpk, Ctns, Napa, Slc35e3, Rspry1, Psme3ip1, Megf9, Sgta, Atic, Eif1, 2210016L21Rik, Atg5, Zfp747, Lamtor5, Ptp4a3,
Cul5, Akap10, Slf2, Neu1, Arhgap45, Nme1, Ints6, Btbd7, Rgl1, Arpc5, Zfyve26, Rad51b, Fbh1, Ankrd16, Dennd6a, Lsm4, Zfp318, Selenoh, Mrpl2, Klc4, Sde2, Serac1, Gtf2h5, Stk4, Zfp747l1,
Alg1, Slc20a1, Snx32, Hps5, Gtf2h1, Rab24, Prelid1, Selplg, Usp28, Ccnh, Cc2d1b, Stx4a, Bptf, Ybx2, Snx8, Srsf2, Mfsd11, Septin2, Hdlbp, Ssr1, Tom1l2, Drc3, Arfgef2, Slc12a7, Txndc9,
Eif5b, Rab5a, Vapa, Gdpgp1, Cib1, A430005L14Rik, Pmf1, Slc49a4, Hoxa4, Tbcel, Khsrp, Foxred2, Otud1, Top3a, Tmem131, Thumpd2, Smcr8, Khk, Dohh, Atosa, Rbbp6, Pla2g12a, Ciart, Dyrk1b, Cyth3,
Get4, Hmgcl, Slc25a46, Mrpl27, Eme1, Dnajc16, Sirt1, Nanp, Washc4, Utp18, Mbtd1, AW549877, Rfesd, Supv3l1, Fam50a, Zfp933, Ranbp2, Trmt1, Cipc, Sec11c, Prmt3, Dph1, Rnf185, Tnrc6b, Supt4a,
Tsc1, Ubap2, Dusp7, Phc2, Oser1, Mlx, Calr, Cd164, Glmp, Capn10, Pdk2, Pdp2, Abhd10, Swi5, Golga2, Nup50, Atf4, Srebf1, Rubcn, Ttk, Rrn3, Rnasek, Exoc1, Tbc1d20, Mtch2,
Bnip3l, Sik3, Pafah1b2, Mknk1, Phf20, Pfkfb2, Lrrc8a, Tmc6, Rhebl1, Rab11fip1, Zfp871, Mul1, Ccar1, Zfp944, Zfp758, Rpl19, Mpv17, Utp20, Fbxo25, Rpp38, Vps41, Ctsd, Rlf, Pycr3, Mapre2,
Prkar2b, Ier5, Atf6b, Abcf1, Vps16, Pced1a, Ten1, Acox1, Nrbf2, Slc39a11, Zfp59, Slc68a1, Ric1, Repin1, Tom1, Hmgn2, Hacd3, Nras, Parp1, Pdcd2l, Bcas2, Slc25a33, Atp6v0e, Ahcyl2, Gga2,
Zzz3, Insig1, Coa7, Psma4, AY074887, Dpm2, Srek1, Pdxk, Dlg1, Kansl1l, Slc16a13, Cdk20, Tesk2, Psmd9, Cnot4, Arap1, Dnase2a, Stub1, Zswim4, Fbxo5, Sfxn2, Arl3, Cyhr1, Rmi1, Hnrnpk,
Ift88, Eif4b, Micu1, Hps3, Gna13, Dnph1, Sdf4, B3galt6, Ckap5, Mcrip1, Zfp943, Zfp942, Cul3, Mcm2, St6galnac3, Hif1a, Txndc12, Btf3l4, Urgcp, Odf2, Mrps18c, Helq, Atg14, Hacl2, Tmem258,
Fen1, Cdc25a, Ifi27, Gpatch3, Vps26c, Slc12a6, Vdac2, Lmln, Tmed2, Hcfc2, Aspscr1, Hoxb4, Calr3, 1700030K09Rik, Zcwpw1, Mepce, Tmppe, Zfp526, Gigyf2, Tbccd1, Dnajb11, Derl1, Plbd2, Parp2, Git2,
Scly, Ctsb, Hsd17b7, Fuca2, Zfp512, Large1, Supt16, Ipo7, Stt3a, Relb, Wee1, Qki, Utp14b, Cops7a, Acsl3, Zpbp, Zfp607b, Adnp, Cpeb4, Aatf, Hoga1, Nop2, Wdfy1, Strbp, Tmem97,
Fbxl2, Tceal8, Trp53inp1, Intu, Cln5, Vma12, Poldip2, Srsf3, Eif2s1, Atp6v1d, Rab3gap2, Smc3, Stt3b, Msto1, Abcb6, Map2k1, Ammecr1l, Wdsub1, Cep164, Ptges2, Jtb, Slc37a4, Eml4, Zfp317, Magt1,
Sec24a, Ccdc61, Slc37a3, Trim37, Lamtor4, C030006K11Rik, Mtm1, Ubald1, Pitrm1, Laptm4b, Nup54, Rabgap1, Pgd, Senp8, Myo9a, Tmed10, Npcd, Cbx6, Tulp4, Dip2b, Nmnat3, Pgrmc2, Clns1a, Ptpdc1, Tbl2,
Suz12, Qtgal, Vps37b, Idh3a, Dynlt2b, Sec61a2, Stk17b, Snn, Ybx1, Atp5mc1, Fkbp5, U2surp, Hoxa1, Hook2, Pnpla7, Mrpl41, Brat1, Socs5, Kat5, Txndc16, Gpr137c, Prdx4, Ostm1, Gnb2, Snap29,
Pi4ka, Rhno1, Foxm1, Lin52, Aldh6a1, Rnf115, Polr3c, Ddx11, Cbx8, Zc3h4, Bmp2k, Nrarp, Hapstr1, Klhl22, Atf2, Trmt6, Mcm8, Map3k12, Net1, Pikfyve, Idh1, Kat7, Ccdc9, Akip1, Lmnb1,
Qdpr, Dnpep, Fblim1, Tle6, Mtmr3, Kat6a, Dhps, Ddx39b, Hmgn1, Osbpl1a, Kidins220, Rpusd2, Qsox2, Ptdss1, Mterf3, Nol11, Dhdds, Rnf44, Coprs, Inf2, Vgf, Pard6a, Acd, Fdps, Tada1,
Copz1, Ap1s2, Ypel5, Swap70, Ralb, Skap2, Abca8b, Nfx1, Tex30, Ergic3, 6430550D23Rik, Nsun6, Arl5b, Fer, Ddx39a, Rab21, Psmb3, Tsr2, Ran, Picalm, Uso1, G3bp2, Trim25, Scap, Xpnpep3,
St13, Brox, Aida, Mccc1, Lap3, Usp32, Ddx5, Cep95, Ywhab, Rab22a, Dazap2, Xpo6, Matr3, Fubp3, Clta, Myo10, Prxl2b, Nudcd3, Dusp3, Cluh, Lactb2, Rnf146, Ppa1, Zcchc7, Txlng,
Rnf181, Arhgap35, Xpot, Cndp2, Usp2, Rsl24d1, Khdrbs1, Rbks, Babam2, Sumo3, Max, Lss, Pdcd2, Gpx1, Cdk7, Fam91a1, Snrpb, Pex19, Zdhhc16, Runx1, Ptbp1, Exosc1, Pank3, Hsdl1, Dnaaf1,
Ppp3r1, Pus1, Acsf2, Wars2, Pi4k2a, Eif4a1, Nucleolin, Grn, Ccdc126, Paxx, Naa40, Fig4, Ak9, Rab7, Trpv2, Timm9, 2700049A03Rik, Tcerg1, Scaf1, Fmr1, Cnpy2, Mtrex, Lig3, Dhx29, Ccnt1,
Bbs7, Timm44, Gm7072, Slc35f6, Kdm4b, H2az1, Znrd2, Tbc1d5, Tmem222, Pard6b, Dnajc27, Srfbp1, Vps35l, Elk1, Tbk1, Zbtb8os, Rbbp4, Usp53, Mecr, Dhrs11, Sgtb, Nln, Derl3, Tsr3, Gnptg,
Mrm1, Fam174c, E2f1, Egr2, Anks3, Dnaaf8, Zfp455, Ube2f, Fbxw4, Tmem169, Pecr, Slc30a5, Etfdh, 4930579G24Rik, Thumpd3, Sars1, Dym, Krr1, Ubxn4, Plcg2, Eif5a, Emsy, Hbq1a, Nsd3, Dgat1,
Commd3, Slc72a1, Pprc1, Herpud2, Cplane1, Mfhas1, Dmac2, Abhd17a, Cfl2, Klf11, Socs2, Trappc2l, Galns, Capn7, Rbm15, Atp6v1g1, Ece1, Ccdc91, Mbd2, Pld3, Laptm4a, 2310022A10Rik, Sbno1, Fnip1, Asxl2,
Als2, Snx2, Mrpl36, Uchl5, Ro60, Naa50, Atp6v1a, Slc17a5, Zfp655, Mafg, Topors, Tzmp1, Rsu1, Tubb5, Epc1, Tlcd3a, Cd63, Atg10, Zfp62, Opn3, St3gal5, Atp6v1f, Npat, Atm, Snrnp25,
Dcaf11, Ppt1, Hagh, Fahd1, Mafb, Nadk, Adar, Cmtm3, Serinc1, Scand1, Cnbd2, Pop7, Zfp775, Acap2, Pelp1, Mex3d, Top1, Dtx3l, Nat10, Zxdc, Mapk3, Cmip, Pik3r2, Cltc, Eloa,
Rpe, Ap1g1, Lin54, Znrf2, Fam168b, Kif11, Tctn3, Entpd1, Nampt, Snx20, Gpn3, Fam216a, Mat2b, Hdac4, Mtmr12, Gfpt1, 5730409E04Rik, Snx18, Cstb, Mcm7, Ap4m1, Blm, Cep63, Anapc13, Yaf2,
Ptgr2, Atf7ip, Coq10b, Uba6, Pogk, Mindy2, Egln2, Dgkh, Desi2, Rab31, Adipor2, Gpsm2, Rmp64, Mxd4, Map4, Hsf2, Acta2, Atf1, Irs2, Camta1, Txlna, Elovl5, Spg11, Uqcrq, Steep1,
Wwp1, Mbd1, Mybbp1a, D8Ertd738e, Lipt2, Snx3, Mc1r, Il3ra, Vps35, Orc6, Zfp994, Tbc1d17, Polr3e, Akt1s1, Fam76a, Gyg1, Prxl2c, Nup93, Commd10, Gadd45g, Polr3d, Lhpp, Manba, Pbxip1, Or8g2

Factor: Usf2 (upstream transcription factor 2)
